Organism: Mus musculus
Source: Mouse Genome Informatics, Mammalian Phenotype annotations of single-gene genotypes

Genes whose perturbation gives this phenotype (3):
- Nubp2 (nucleotide binding protein 2): Nubp2<dor>/Nubp2<dor> PMID:31733190
- Pax6 (paired box 6): Pax6<Sey>/Pax6<Sey-H> PMID:3794606
- Tfap2a (transcription factor AP-2, alpha): Tfap2a<tm1Will>/Tfap2a<tm1Will> PMID:8622766

Phenotype: absent snout
absence of the anterior facial part of the face or muzzle containing the oral and nasal regions
Identifier: MP:0000450
Synonyms: absence of snout
Parent terms: is a abnormal snout morphology
